Alpha-macroglobulin, receptor-binding
Homo sapiens, Harmonizome dataset InterPro Predicted Protein Domain Annotations

Link: https://www.ebi.ac.uk/interpro/entry/IPR009048
Set type: protein domain
Association: protein-protein domain associations by sequence similarity to domain signatures
Measurement: association by computational motif search

Genes (8):
- C5 (complement C5)
- C4A (complement C4A (Chido/Rodgers blood group))
- CD109 (CD109 molecule)
- A2M (alpha-2-macroglobulin)
- C4B_2 (complement component 4B (Chido/Rodgers blood group), copy 2)
- C3 (complement C3)
- A2ML1 (alpha-2-macroglobulin like 1)
- CPAMD8 (C3 and PZP like alpha-2-macroglobulin domain containing 8)
